# calcium-independent cell-cell adhesion

Organism: Xenopus tropicalis
Source: Gene Ontology annotations
Aspect: biological process
Evidence codes: IBA biological aspect of ancestor

The attachment of one cell to another cell via adhesion molecules that do not require the presence of calcium for the interaction.

Genes annotated directly (2):
- cldn1 (claudin 1): involved in, IBA
- cldn2 (claudin 2): involved in, IBA

Identifier: GO:0016338
Parent terms: is a cell-cell adhesion
